Organism: Homo sapiens
Source: Harmonizome dataset GO Biological Process Annotations 2015
Set type: biological process

Genes (13):
NAT16, KAT2B, NAA30, AANAT, NAA50, NAA16, NAA15, CREBBP, NAA10, NAA11, NAA60, NAA20, EP300

Set: n-terminal protein amino acid acetylation
The acetylation of the N-terminal amino acid of proteins. (Gene Ontology, GO_0006474)
Link: http://amigo.geneontology.org/amigo/term/GO:0006474
